Gene list: PMC10319845-mmc4.xlsx-149 NFKB Pos siEdown-EZH2 siE Down
Species: Homo sapiens
Database: Enrichr library Rummagene signatures
Study: PMC10319845
Set type: gene sets mined from supplementary tables of open-access papers
Resource: https://rummagene.com/

Labelled down (16):
- CBX2 (chromobox 2)
- CR2 (complement C3d receptor 2)
- ADAMTS1 (ADAM metallopeptidase with thrombospondin type 1 motif 1)
- GJB2 (gap junction protein beta 2)
- DUSP8 (dual specificity phosphatase 8)
- CBX6 (chromobox 6)
- GRB10 (growth factor receptor bound protein 10)
- WRAP73 (WD repeat containing, antisense to TP73)
- PTPN21 (protein tyrosine phosphatase non-receptor type 21)
- MATK (megakaryocyte-associated tyrosine kinase)
- ATP8A2 (ATPase phospholipid transporting 8A2)
- GSE1 (Gse1 coiled-coil protein)
- EYA4 (EYA transcriptional coactivator and phosphatase 4)
- GAL (galanin and GMAP prepropeptide)
- CHCHD7 (coiled-coil-helix-coiled-coil-helix domain containing 7)
- AIF1L (allograft inflammatory factor 1 like)
